# CD48

Organism: Homo sapiens
Source: Harmonizome dataset MSigDB Cancer Gene Co-expression Modules
Set type: co-expressed gene
Association: gene-gene associations by co-expression of genes across collections of microarray samples
Measurement: gene expression by microarray or RNA-seq

CD48 molecule. This gene encodes a member of the CD2 subfamily of immunoglobulin-like receptors which includes SLAM (signaling lymphocyte activation molecules) proteins. The encoded protein is found on the surface of lymphocytes and other immune cells, dendritic cells and endothelial cells, and participates in activation and differentiation pathways in these cells. The encoded protein does not have a transmembrane domain, however, but is held at the cell surface by a GPI anchor via a C-terminal domain which maybe cleaved to yield a soluble form of the receptor. Multiple transcript variants encoding different isoforms have been found for this gene. [provided by RefSeq, Dec 2011] (NCBI Entrez Gene Database, 962)

Genes (32):
- PHF11 (PHD finger protein 11)
- PSMB10 (proteasome 20S subunit beta 10)
- ARHGDIB (Rho GDP dissociation inhibitor beta)
- HLA-A (major histocompatibility complex, class I, A)
- LAPTM5 (lysosomal protein transmembrane 5)
- STAT6 (signal transducer and activator of transcription 6)
- INPP5D (inositol polyphosphate-5-phosphatase D)
- RAC2 (Rac family small GTPase 2)
- HLA-C (major histocompatibility complex, class I, C)
- CSK (C-terminal Src kinase)
- CORO7 (coronin 7)
- SP110 (SP110 nuclear body protein)
- PTPN6 (protein tyrosine phosphatase non-receptor type 6)
- HLA-E (major histocompatibility complex, class I, E)
- TAPBP (TAP binding protein)
- GRK6 (G protein-coupled receptor kinase 6)
- PSMB8 (proteasome 20S subunit beta 8)
- CD48 (CD48 molecule)
- CD53 (CD53 molecule)
- HLA-F (major histocompatibility complex, class I, F)
- HLA-B (major histocompatibility complex, class I, B)
- MBD2 (methyl-CpG binding domain protein 2)
- VAV1 (vav guanine nucleotide exchange factor 1)
- TNFAIP8 (TNF alpha induced protein 8)
- HCLS1 (hematopoietic cell-specific Lyn substrate 1)
- LIMD2 (LIM domain containing 2)
- DOCK2 (dedicator of cytokinesis 2)
- TRIM38 (tripartite motif containing 38)
- PTPRC (protein tyrosine phosphatase receptor type C)
- SASH3 (SAM and SH3 domain containing 3)
- CORO1A (coronin 1A)
- SIPA1 (signal-induced proliferation-associated 1)

Link: http://www.broadinstitute.org/gsea/msigdb/cards/GNF2_CD48
